# TSC1

Organism: Homo sapiens
Source: miEAA, miRTarBase mature

microRNAs (20):
hsa-miR-6817-3p hsa-miR-106b-5p hsa-miR-548u hsa-miR-4768-5p hsa-miR-92a-3p hsa-miR-7110-3p hsa-miR-6728-3p hsa-miR-4668-5p hsa-miR-32-5p hsa-miR-1298-5p hsa-miR-8087 hsa-miR-6873-3p hsa-miR-23a-3p hsa-miR-6833-3p hsa-miR-451a hsa-miR-92b-3p hsa-miR-7161-5p hsa-miR-335-5p hsa-miR-193b-3p hsa-miR-320a-3p
